SARS perturbation; 280 Up Genes from GEN3VA; Human PBMCs; Accession: GDS1028 Platform: GPL201
Homo sapiens, Enrichr library COVID-19 Related Gene Sets 2021

Study: GDS1028
Set type: gene sets from coronavirus studies: infection signatures, host interactors and screen hits
Resource: https://maayanlab.cloud/covid19/

Genes (269):
NFIL3, HBD, S100P, LGALS3, ARG1, CAPNS1, IFI30, RNASE3, RRM2, HBB, PRTN3, FLOT2, ARPC4, TMEM258, MSRB1, PACSIN2, UQCRQ, PPP1R15A, MNDA, RPL28, CSF3R, MMP9, SERP1, PLP2, ATP6V0B,
CSF2RB, U2AF1, SPARC, SGK1, IL1R2, RNH1, SH3BGRL3, RPL27A, CAPG, SRGN, CTSG, ITGB2, CTSA, PYGL, GABARAPL2, CFL1, NRGN, PDXK, PTPN6, HK3, CD14, ATF4, ZYX, VIM, POU2AF1,
WAS, CYP4F3, GNG5, HCK, LAPTM5, RPS10, SNN, TLN1, NDUFB4, AMPD2, CEBPD, COX5B, RPS15, CTSH, ITGA2B, COX8A, ANXA2, ARF1, CEACAM6, TIMP1, RPS14, TNFAIP2, VCL, OAZ1, CA2,
S100A11, MAN2B1, FHL1, TCIRG1, RPL18, HMGN2, PKM, ANXA11, PSMB3, TAF10, MPO, UQCRFS1, EMP3, FAU, EIF1, SLC25A5, RPS11, PFN1, CTSB, CREG1, CD63, IRS2, HLA-G, MANF, CHI3L1,
GAPDH, RPS26, ARPC1B, NFE2, S100A10, TPI1, UQCR11, TALDO1, SLC4A1, TXN, PSMB4, ALDH2, HLA-DRB1, PHC2, C5AR1, CDA, SEC61B, UBB, SLC2A3, RAB11A, CLC, F13A1, CSTA, DEFA4, CLU,
SERF2, RAB31, RNASET2, FBXO7, FCN1, MTX1, RPL37, RPL8, B2M, GSTO1, ILK, PGAM1, TCN1, PF4, LGALS1, RPL23A, MYL9, TLR2, LCN2, SORL1, PYCARD, SERPINB1, LTF, TGFB1, ATP6V0C,
TYROBP, S100A6, PADI4, ELANE, CAT, TSC22D1, THEMIS2, GCA, PTGS1, DYNLL1, RHOG, RPL41, MGAM, BLVRB, SLC11A1, PARK7, CLIC1, MMD, GYG1, COX5A, NDUFC1, VAMP3, DYSF, PGRMC1, SLPI,
RPS3, SERPINA1, GPX1, CFD, PGD, S100A9, EIF4A1, R3HDM4, SSR4, TUBA1A, BASP1, VCAN, FCGR3B, CNPY3, RPS16, FPR1, GSN, EIF3F, RPL12, GNG11, TYMS, RNASE2, PF4V1, HLA-B, RABAC1,
TMSB10, S100A8, ANXA3, PSMD4, CEBPB, NFKBIA, RPLP1, MS4A3, CFP, YBX1, UQCRH, LILRA3, HP, ACTG1, SNCA, ACTN1, CRIP1, ALDOA, RPS28, CHCHD2, COTL1, ENO1, G0S2, PLAUR, TAX1BP3,
PPBP, FTH1, COX6A1, HSP90B1, RPS17, CYBA, NCF4, PRKAR2B, ANXA1, GRN, CD24, CST3, ODC1, FOLR3, MAP3K7CL, TKT, CAMP, ALOX5AP, PGLYRP1, RPL37A, BPI, AZU1, JUND, CHP1, CORO1A,
MTCH1, TSPO, CRISP3, CYB5R3, GPSM3, LAMP1, MMP8, CCND3, YBX3, CEACAM8, ALOX5, MYL6, RGS10, RSU1, COPE, LTA4H, ITGAM, UBA1, RAB5C
